myeloid dendritic cell
Homo sapiens, TISSUES (Jensen lab), knowledge channel; confidence from 1 to 5

The most common division of dendritic cells is myeloid versus plasmacytoid. The myeloid dendritic cells are developed from myeloid precursors and are most similar to monocytes. They are made up of at least two subsets: 1. the more common mDC-1, which is a major stimulator of T cells and 2. the extremely rare mDC-2, which may have a function in fighting wound infection. They secrete IL-12.

Identifier: BTO:0004721
Parent terms: is a dendritic cell
Aspect: BrendaTissueOBO

Genes annotated directly: confidence 4, UniProtKB-RC (11):
MBTPS1 PDPK1 SPINK8 TBX6 ITPR1 LTF RB1CC1 PLA2G7 CCNA1 ICMT DUSP22
